# NON RARE IN EUROPE: Primary adult open-angle glaucoma ORPHA:353225

Organism: Homo sapiens
Source: Enrichr library Orphanet Augmented 2021
Set type: genes associated with a disease
Resource: http://www.orphadata.org/

Genes (106):
- A4GALT (alpha 1,4-galactosyltransferase (P1PK blood group))
- AC013461
- ADAM9 (ADAM metallopeptidase domain 9)
- AFAP1L1 (actin filament associated protein 1 like 1)
- ANKRD1 (ankyrin repeat domain 1)
- ANKRD2 (ankyrin repeat domain 2)
- ANXA2 (annexin A2)
- ARHGAP10 (Rho GTPase activating protein 10)
- ASB10 (ankyrin repeat and SOCS box containing 10)
- ASB5 (ankyrin repeat and SOCS box containing 5)
- BAG3 (BAG cochaperone 3)
- BCAR3 (BCAR3 adaptor protein, NSP family member)
- BNC1 (basonuclin zinc finger protein 1)
- CAST (calpastatin)
- CAV1 (caveolin 1)
- CAV2 (caveolin 2)
- CAV3 (caveolin 3)
- CAVIN1 (caveolae associated protein 1)
- CAVIN3 (caveolae associated protein 3)
- CD109 (CD109 molecule)
- CD59 (CD59 molecule (CD59 blood group))
- CFL2 (cofilin 2)
- CGB7 (chorionic gonadotropin subunit beta 7)
- CLIP4 (CAP-Gly domain containing linker protein family member 4)
- CMYA5 (cardiomyopathy associated 5)
- COL12A1 (collagen type XII alpha 1 chain)
- COPZ2 (coat protein complex I subunit zeta 2)
- COX6A2 (cytochrome c oxidase subunit 6A2)
- CRIM1 (cysteine rich transmembrane BMP regulator 1)
- CSRP3 (cysteine and glycine rich protein 3)
- CYP1B1 (cytochrome P450 family 1 subfamily B member 1)
- DCAF6 (DDB1 and CUL4 associated factor 6)
- DHRS7C (dehydrogenase/reductase 7C)
- DNAJB4 (DnaJ heat shock protein family (Hsp40) member B4)
- DUSP29 (dual specificity phosphatase 29)
- EOGT (EGF domain specific O-linked N-acetylglucosamine transferase)
- EPAS1 (endothelial PAS domain protein 1)
- FHL2 (four and a half LIM domains 2)
- FRMD6 (FERM domain containing 6)
- GLC1B (glaucoma 1, open angle, B (adult-onset))
- IGFBP6 (insulin like growth factor binding protein 6)
- ITGAV (integrin subunit alpha V)
- ITGB1 (integrin subunit beta 1)
- ITGB6 (integrin subunit beta 6)
- JPH2 (junctophilin 2)
- KBTBD13 (kelch repeat and BTB domain containing 13)
- KLHL31 (kelch like family member 31)
- KLHL38 (kelch like family member 38)
- KLHL40 (kelch like family member 40)
- KLHL41 (kelch like family member 41)
- KPNA4 (karyopherin subunit alpha 4)
- LMCD1 (LIM and cysteine rich domains 1)
- LMOD2 (leiomodin 2)
- LRRC30 (leucine rich repeat containing 30)
- LTBP2 (latent transforming growth factor beta binding protein 2)
- MB (myoglobin)
- MET (MET proto-oncogene, receptor tyrosine kinase)
- MID2 (midline 2)
- MYF6 (myogenic factor 6)
- MYH2 (myosin heavy chain 2)
- MYL1 (myosin light chain 1)
- MYL2 (myosin light chain 2)
- MYL3 (myosin light chain 3)
- MYOF (myoferlin)
- MYOZ2 (myozenin 2)
- MYPN (myopalladin)
- NTF4 (neurotrophin 4)
- NTN4 (netrin 4)
- OPTN (optineurin)
- PALLD (palladin, cytoskeletal associated protein)
- PAM (peptidylglycine alpha-amidating monooxygenase)
- PDLIM5 (PDZ and LIM domain 5)
- PERM1 (PPARGC1 and ESRR induced regulator, muscle 1)
- PHLDB2 (pleckstrin homology like domain family B member 2)
- PPIC (peptidylprolyl isomerase C)
- PPP1R3A (protein phosphatase 1 regulatory subunit 3A)
- PPP1R3C (protein phosphatase 1 regulatory subunit 3C)
- PPP2R3A (protein phosphatase 2 regulatory subunit B''alpha)
- PTPN14 (protein tyrosine phosphatase non-receptor type 14)
- RBM24 (RNA binding motif protein 24)
- RDX (radixin)
- RHOD (ras homolog family member D)
- RND3 (Rho family GTPase 3)
- RPL7P3 (ribosomal protein L7 pseudogene 3)
- RRAD (RRAD, Ras related glycolysis inhibitor and calcium channel regulator)
- SAMD4A (sterile alpha motif domain containing 4A)
- SDC4 (syndecan 4)
- SEMA3C (semaphorin 3C)
- SEPTIN10 (septin 10)
- SGCG (sarcoglycan gamma)
- SGMS2 (sphingomyelin synthase 2)
- SH3RF2 (SH3 domain containing ring finger 2)
- SLN (sarcolipin)
- SMCO1 (single-pass membrane protein with coiled-coil domains 1)
- SMPX (small muscle protein X-linked)
- SRPX2 (sushi repeat containing protein X-linked 2)
- SVIL (supervillin)
- SYNC (syncoilin, intermediate filament protein)
- TNNC1 (troponin C1, slow skeletal and cardiac type)
- TPM1 (tropomyosin 1)
- TRIM55 (tripartite motif containing 55)
- TRIP10 (thyroid hormone receptor interactor 10)
- UACA (uveal autoantigen with coiled-coil domains and ankyrin repeats)
- USO1 (USO1 vesicle transport factor)
- VEGFC (vascular endothelial growth factor C)
- WDR36 (WD repeat domain 36)
